Disease: spondyloepiphyseal dysplasia congenita
Species: Danio rerio
Database: Alliance of Genome Resources disease annotations
Description: A spondyloepiphyseal dysplasia characterized by disproportionate short stature (short trunk), abnormal epiphyses, and flattened vertebral bodies that has material basis in heterozygous mutation in the COL2A1 gene on chromosome 12q13.11.
Identifier: DOID:14789
Synonyms: SEDC; SED congenita; SED, congenital type; Spondyloepiphyseal dysplasia, congenital type; SPONDYLOEPIPHYSEAL DYSPLASIA TARDA, X-LINKED; SEDT
Parent terms: is a autosomal dominant disease; is a spondyloepiphyseal dysplasia
Evidence codes: IEA electronic annotation

Associated genes (6):
- col2a1a (collagen, type II, alpha 1a): implicated via orthology, IEA based on COL2A1 (Hsa), Col2a1 (Mmu)
- col2a1b (collagen, type II, alpha 1b): implicated via orthology, IEA based on COL2A1 (Hsa), Col2a1 (Mmu)
- hapln1a (hyaluronan and proteoglycan link protein 1a): implicated via orthology, IEA based on Hapln1 (Mmu)
- hapln1b (hyaluronan and proteoglycan link protein 1b): implicated via orthology, IEA based on Hapln1 (Mmu)
- rpl10 (ribosomal protein L10): implicated via orthology, IEA based on RPL10 (Sce)
- trappc2 (trafficking protein particle complex subunit 2): implicated via orthology, IEA based on TRS20 (Sce)
